# hsa-miR-548k

Organism: Homo sapiens
Source: Harmonizome dataset TargetScan Predicted Conserved microRNA Targets
Set type: microRNA
Association: target gene-microRNA associations predicted using conserved miRNA seed sequences
Measurement: association by computational motif search

Genes (451):
ALG13, ADAMTS1, KLF10, SH2D1A, TADA1, OTUD4, MTF1, RAB6B, FKBP7, DOCK2, TOP2A, PRNP, MIER3, ALG9, FAF2, BBX, HYCC1, GULP1, BRD1, EHMT1, SEMA6D, LRP2, SMOC2, TFEC, PRELID1,
CELF5, DDX5, LY75, SERINC5, PTMA, MEX3D, RHOBTB3, WWTR1, GPATCH11, EWSR1, CSNK1D, PRUNE1, NECTIN1, ANXA2, SCML2, GCM1, ACAT2, RASGRP1, ZNF106, CUL4A, TFAP4, WNT5A, STK17B, TMEM150A, MAP4K5,
B4GALT6, PAXIP1, NOTCH1, RBM26, HTR2C, GPR137B, SINHCAF, CACNA2D3, PEX13, KRAS, TENM1, LIN7C, FDXACB1, CHST14, LGI1, PDGFRB, MEX3B, RNF44, CDK19, PARD6B, EEF1A1, ELAVL3, REEP3, ZCCHC2, OTUD1,
SPCS2, TWF1, FAM76B, CPNE2, UBE2B, TMEM87A, ELAVL2, ARID5B, HOXB3, SBF2, DIO2, TNC, HSF2, DCUN1D5, ARID4B, WWC3, ARMC8, ATOSB, GPM6A, CSNK1E, TSPYL4, TMEM131, N4BP2, ITGB5, ZNF146,
CSRNP3, TMEM41B, FUBP1, ZNF706, MEF2C, HERPUD2, MARCHF4, SMCR8, CTNND1, RELL1, SAR1B, CHST15, PNN, PXYLP1, MON2, KITLG, ATXN1L, CHD2, EMSY, CHSY1, AFG3L2, KMT5B, ARL1, KAT6A, RTL4,
PCF11, HNRNPAB, SPTSSA, LRP12, TMBIM6, NYAP2, TAF4, MCCC2, HOXC8, RNPS1, UCK2, CXADR, KMT2E, NR2E1, ARPP21, ARX, PTAR1, FMR1, HMGA2, CDK17, GJC1, AHCY, SDC4, L3MBTL4, CACNA1B,
TMEM100, TM2D3, MGAT4A, TANC1, GMEB2, ANKRD11, EPHA2, SLC25A24, RBPMS, MAP9, RORB, STAT5A, HYOU1, MTMR6, RIPOR2, DMXL2, WAPL, PAK5, MAEA, PGAP1, NUP153, KDM1B, GDA, SCD5, ADCY2,
KLF3, ZDHHC17, MICU3, RAB14, FOXD1, P4HB, ANAPC7, POU2F1, TIAM1, KLHL28, TAB3, SH3RF3, SP2, RBM18, RREB1, MLH3, PPP3CB, BTBD7, GALNT1, MATR3, GALNT2, CSPG5, NOVA1, HIVEP2, RAPSN,
WDR26, TLX3, MECOM, TBC1D14, UHMK1, TENT4B, ATP6V1C1, ST8SIA1, YWHAZ, MPZL1, SHISA9, FYTTD1, BCLAF3, PTPN2, UBFD1, PALM2AKAP2, SPIN4, GAS1, CDK14, RTN3, RSRC2, GOLT1B, THSD7A, ABI2, YWHAQ,
SIAH3, NOTUM, HECA, TTC28, ZEB2, NTF3, EIF2AK3, LITAF, ZIC1, ARHGAP42, RALGPS1, NCOR1, SLC4A4, PPFIA1, SP3, LACTB2, HDAC4, TGFBR1, SDF4, FAM168B, TAL1, SERTAD2, CSMD2, FAM133B, CIC,
SLITRK4, ASAP2, CEP350, GRIP1, CTTNBP2NL, TRIB1, PJA2, RGMB, KPNA1, CALML4, ANKH, NMT2, ARIH1, TRIM33, TSHZ3, COPS7A, MAB21L1, SCARB2, UQCRB, PLPP5, BTG2, TNKS, STAT3, SREK1IP1, MAPRE1,
PDE10A, TMEM45B, SEL1L3, MGA, MAPK1, UBE2K, PLEKHG3, CDC14B, NEGR1, RHOQ, ACTN4, RHOT1, TNFRSF19, SRSF12, TNS1, AGO4, EPHA3, NFIB, ADGRB3, GHR, PPHLN1, DCC, PSME3, BCL2L13, SLC40A1,
RETREG1, TCF12, PLCXD3, STYX, MGAT4B, ZFPM2, GPR155, SIX4, TMEM135, CBX3, DCUN1D3, IGF2BP3, BHLHE40, EGFLAM, SOS1, REV3L, MYCN, ZMIZ1, CCDC89, TMF1, CCNY, FAM120C, SIPA1L2, NAA15, MMUT,
CDK13, GAS7, EPAS1, HS2ST1, MBD2, NDC1, VEZF1, TM9SF3, IRS1, PREX1, POLK, NEDD4L, ZBTB34, TRPS1, ASCL1, KCNG3, EPS15, NHSL1, MTPN, ALS2, MEF2A, PRKCA, HS3ST2, DIAPH2, USP9X,
AFF4, GNE, TEAD1, SIN3A, PPARGC1B, FAXC, ENPEP, OTX2, PALLD, LSAMP, SRSF3, SELENOT, CDK6, PEAK1, SECISBP2L, PRTG, CCDC88A, UGDH, NAA50, RLIM, KLHL4, CAMTA1, PAPOLG, CAPN7, ANKRD17,
EIF2S2, TIFAB, GSE1, AP1G1, LIMS1, FZD3, CHURC1, HUNK, FIGN, TBL1XR1, CREBZF, CPEB4, YAF2, ENAH, CD47, EIF4H, SRCIN1, MYO10, CAMSAP2, TMTC1, ZNF654, ANKRD44, SYT4, PPP3CA, RASSF8,
TNRC6B, ERBB4, CALN1, MYT1L, SMG1, KPNA4, NUMBL, ZFP91, TET3, HIPK2, RAD23B, PHIP, JARID2, HECTD4, GOPC, CHD7, CPEB3, KIAA1549L, PBX2, SLC23A2, GDNF, FLRT2, XPR1, UBASH3B, SMARCC1,
TENT5A, CREBRF, THRB, MTMR3, GUCD1, STRN, ACVR2B, EFNA5, GZF1, QKI, NFAT5, SYT2, FNDC3B, SLC31A1, MCTP2, LAMC1, AGFG1, TAOK1, PPP1R3B, ATG13, BRWD1, CPLX2, PURA, SMAD3, ZBTB41,
DDAH1

Link: http://www.targetscan.org/cgi-bin/targetscan/vert_70/targetscan.cgi?mirg=hsa-miR-548k
